Factor: Tead4 (TEA domain family member 4)
Species: Mus musculus
Database: ChIP-Atlas target genes
Method: ChIP-seq peaks within 1 kb of the transcription start site, averaged over public experiments; at most 1,000 genes are listed

Genes ranked by mean peak score (1000):
Trip6, Man2b2, Ska2, Prr11, Creb3l2, Amotl2, Tspan4, Pelo, Wwc2, Mrpl22, Txnrd1, Lats2, Tead4, Ccn2, Dnajb5, Raf1, Grn, Pkp4, Nudcd3, Ercc4, Arf2, Ptpn14, Myl6, Plekhg2, Faap24,
Ablim1, Fhip1b, Ifrd1, Strn3, Myl12b, Msto1, Prkci, Irf2bp2, Snap47, Jmjd4, Vgll4, Sertad2, Echdc3, Atad2, Mphosph9, Mtrfr, Mettl21a, Fbxo8, Cep44, Phf7, Bap1, Ascc2, Myh9, Large1, Htra2,
Dusp3, Upf3a, Pcyt1a, Prrc2a, Wdr90, Tnfaip6, Ciao3, Tmed1, Siva1, Uvrag, Tead1, Pinx1, Rwdd1, Rnf181, Kdm5a, Zmynd8, Bst2, Khdrbs1, Tmem128, Otud1, Cic, Tyw5, Maip1, Asmt, Sec62,
Zfp322a, Slc12a5, Gpn3, Fam216a, Eno1, Lmo7, Itsn1, Cryzl1, Mcm7, Ap4m1, Vkorc1, Tmem259, Zfp317, Crocc, Psmc5, Ftsj3, Cdk7, Rad18, Tmco4, Ctdsp2, Avpi1, Zfp933, Mrps15, Nr4a3, Ppfibp1,
Cipc, Ddx50, Ccn1, Atg10, Ccdc148, Natd1, Snrpd2, Qpctl, Mnat1, P3h1, AU022252, Cdip1, Man1b1, Cgrrf1, Rassf7, Myl12a, Arhgef17, Ajuba, Cacul1, Sorbs2, Psmd3, Erbb2, Ifit2, Phykpl, Icam4,
Prkx, Elp6, Depp1, Sspn, Wtip, Esrp2, Sel1l, Erich1, Fam107b, Ip6k2, Dmap1, Mtap, Bnip3l, Iyd, Cnnm2, Gmfb, Setd3, Ccnk, Oasl1, Brpf1, Zfp40, Dlc1, Nr4a1, Arhgap12, Nuak2,
Alg6, Rnf39, Rsrc2, Kntc1, Dcaf15, Ttc7b, Gpd1l, AI661453, Cimip3, Rps26, Gas2l1, Tbc1d10b, Mylpf, Timm10, Psmd8, Cdk12, Ldb1, Etl4, Lamb2, Rcan1, Inf2, Rnf13, Nabp2, Cherp, Mrpl17,
Mon1b, Cirbp, Klhdc7a, Kctd11, Ing1, Pik3r2, Mageb3, Ctdspl2, Acp2, Miga2, Prkaa2, Mrpl30, Mitd1, Hspb2, Cryab, Tuba1b, Dtnbp1, Dnai4, Mier1, Rsf1, Aamdc, Maml1, 2900026A02Rik, Galk1, Agl,
Sf3b2, Cp, Rps6ka5, 2310057M21Rik, Txndc12, Btf3l4, Fzd7, Ppp1r10, Mrps18b, Mapk6, Cdc34, H2-T13, Zfp212, Rnf187, Rita1, Ddx54, Mrpl45, Pafah2, Cdk5rap2, Yif1b, Clu, Ppp6c, Pdk4, Prss57, Thg1l,
Gm5148, Zrsr2, Zc3hav1l, Abtb1, Dhx35, Tns2, Pipox, Pdcd6, Mad2l1, U2surp, Faf1, B230219D22Rik, Xpo5, Polh, Arf1, Zbtb47, Dab2, Rras, Arhgap23, Frg2f1, Foxj3, Zcchc3, 6820408C15Rik, Mnt, Rbm41,
Pfkfb3, Dcaf12, Psmb5, Ttc33, Smad4, Zc3hc1, Commd1, Hnrnpc, Arfgap2, Mt2, Atl3, Trp53, Rarg, Napb, Matn3, Hdac11, Mertk, Mtrr, Fastkd3, Zrsr2-ps1, Qtrt2, Ccdc191, Farp2, Zfp128, Cstf3,
Plekhg1, Tyw3, Cryz, Akr1e1, Ifitm7, Bmerb1, Lrtm2, Rai14, Fkbp3, Polr1has, Polr1h, Sardh, Stam, Copz1, Myo9b, Haus8, Rpusd1, Chtf18, Pcnt, Stpg1, Nipal3, Cep170b, Nckap5, Gpx8, Vamp8,
Zfp185, Mknk2, Mcm9, Zswim4, Ercc3, Eif2s1, Atp6v1d, Cse1l, Bcam, Nupr2, Ppp1r7, Pask, Mylk3, Syde2, Dtd1, Atf3, Rin1, Mpc1, H6pd, Cpeb1, Cnksr1, Ehbp1, Six5, Pld1, Zfp579,
Cep112, Zfp748, Cep55, Tor1aip2, Adck1, Slc27a1, Iftap, Scg2, S100a11, Arhgap29, H4f16, Nbeal1, 9430015G10Rik, Zfp189, Mrpl50, Peak1, Hmg20a, Ghdc, Pld2, Chordc1, Osbp, Timm13, Erc2, Gstm7, Apon,
Smarca2, Pgk1, Ccdc43, Dync1i2, Ubqln4, Lamtor2, Zfp623, Cox14, Rps29, Slc12a4, Appbp2, Fbrs, Nfyc, Actn1, Fscn1, 1700008O03Rik, Evi5l, Fbxl3, Zranb3, R3hdm1, Ttc16, Ptrh1, Gpat3, Ushbp1, Babam1,
Ttc41, Hsp90b1, Thbs1, Stxbp4, Cox11, Micu1, Elovl5, Ammecr1l, Ncoa4, Ndufs2, Gga1, Isy1, Rab32, Cdkn2d, Pgm1, Itgb1, Mal2, Chmp4b, Ttpa, Haus6, Wbp11, BC049715, Tdrp, Lin52, Aldh6a1,
Atp10d, Tnrc6c, Plscr2, Rnf213, Arhgap24, Neu3, Rdh13, Araf, Ccdc50, Rabgap1, Inpp5k, Ttc9c, Hnrnpul2, Eef1g, Cep350, Rab11b, Hmgcs1, Ints9, Hmbox1, Pstpip2, Synj1, Ptprf, Nbn, Prorp, Ppp2r1a,
Zbtb26, Arhgef19, Pcolce, Cdc42ep1, Yif1a, Wdr47, Clasp1, Rab4b, Bptf, Ptprs, Gm4925, Arl1, Rspry1, Psme3ip1, Lrrc15, Syde1, Serpinh1, Rpl27, Terf1, Itm2b, Tmem37, Tnfaip8, Hoxa1, Zfp964, Riok2,
Btaf1, Pigu, Ttc23, Wrap53, Herc6, Hdac7, Ski, Gls, Ier3, Tjap1, Zc3h6, Rtn4, Ist1, Chd1, Pomk, Clpb, Wdpcp, Rangap1, Mdh1, Shc1, Sp1, Cltb, Itprip, Ndufa12, Gemin2,
Zfat, Id3, Mgat5, Asph, Stat3, Ruvbl2, Gys1, Adipor1, Ttc21b, Gne, Gpatch8, Ift52, Wwtr1, Abcb8, Oxr1, Slc45a3, Znhit1, Plod3, Tmem138, Cyb561a3, Oard1, Nfya, Ctsd, Ccdc107, Actr3,
Pofut2, Abcd2, Ogn, Nr6a1, Exosc9, Clta, Ric8a, Bet1l, Zfp768, Ulk4, Notch2, Mmaa, Ctdp1, Ptbp1, Acin1, 1700123O20Rik, Hspb1, Ccdc25, Rab40c, Ube2c, Sars2, Mrps12, Epha2, Gcnt2, Rgs9,
Acss2, Tspan9, Ccnd3, Irf2bpl, Phaf1, Kyat3, Klhl18, Kif9, Cox5a, Dbi, 3110009E18Rik, Cavin1, Lhx4, Fgd4, Slc25a25, Zkscan5, Tbc1d14, Vcl, Nedd8, Gmpr2, Il6st, Nectin2, Lmnb2, Cyth2, Vamp9,
Nop58, Cltc, Arb2a, Fign, Plekhf1, Cacna2d4, Pls1, Cbx5, Csnk1g2, Mpv17, Tlcd4, Naa38, Cyb5d1, Parva, Zfp94, Pltp, Clcn3, Zgrf1, Larp7, Sec23ip, Adk, Pabpn1, Ap3m1, Tmem126a, Zfp35,
Cdc42ep5, Kptn, Tango2, Arvcf, Hmg20b, Erbb3, Nnt, Mmp19, Spc25, Ccdc126, Omd, Agfg2, E2f3, Cald1, Bcl10, Spink10, Fbxo38, Ube2t, Rrm2b, Wbp2, Nhsl1, Picalm, Cdk5, Gpr108, Tcf19,
Ing4, Cchcr1, Soat2, Fam98a, Sirt2, Nfkbib, Pdcl3, Fubp3, Plekhh3, Tada3, Arpc4, Fcor, Scara5, 4930453N24Rik, Ppp1cb, Amdhd2, Pcif1, Akirin2, Cplane2, Alad, BC029722, Tsacc, Cct3, Nr1d1, Ctdsp1,
Otulinl, Frat1, Nfkbiz, Zfp473, Vrk3, Gm38396, Zfp97, Sephs2, Apc, Xxylt1, Xrcc1, Fancc, Fam53b, H3c6, Ate1, Ppp1r13b, Dhx36, Tmem53, Armh1, Cdan1, Tinagl1, Gle1, Napepld, Pcyt2, Ctbs,
Azin1, Khsrp, Clcn4, Ccdc171, Trmo, Dnajb4, C030006K11Rik, Zcwpw1, Pinlyp, Scaf1, Vipas39, Sptan1, Phlda3, Ahsa1, Zfp871, Prepl, Camkmt, Spag7, Flna, Rad23a, Vamp1, Calhm5, Hmgb2, H4c14, Fyco1,
Dtna, Tmem9, Arnt, Ctnnal1, Rubcn, Tmbim6, Golt1a, Myo10, Ahcyl2, Rpa2, Zfp397, Ric1, Kdm3a, Sf3b6, Mesd, Ddx17, Gorab, Gramd2b, Supt4a, Tmem245, Unc13d, Palm3, Mepce, Wbp1l, Snai3,
Rab10, Cfi, Sde2, Rwdd3, Irs1, Synj2, Vgll3, Slc34a2, Phldb3, Tpp2, Mxd1, Abcg8, Abcg5, Nol7, Qsox2, Hnrnpa1, Or9m1b, Ppat, Paics, Kmt2b, Flywch1, Ric8b, Tbc1d7, Gnmt, Scg5,
Mrtfb, Tmem125, Sgo1, Trappc3, Ngdn, Cideb, Tax1bp3, Emc6, Rrp9, Parp3, Rps3, Dync2li1, Ubqln1, Tars1, Pex2, Per3, Bcdin3d, Mast2, Msrb3, Mapk8, Ip6k1, Fbxo48, Bet1, Srsf7, Gpn1,
Dusp6, Cnn3, Cmc1, Cpn2, Ces2e, S100a10, Arpc5l, Usp28, Eloc, Tmem129, Tacc3, Tfb1m, Specc1, Coro6, Nfxl1, Adh4, Myo7a, Cast, Sipa1l3, Ankrd1, Rb1cc1, Acsm5, Gm6712, Tbc1d15, Fuz,
Hrh1, Nudcd2, Hmmr, Slc26a6, Maz, Dstyk, Gtpbp1, Msh2, Cdc23, Dgat2, Usp20, BC005624, Etfdh, 4930579G24Rik, Usp43, Aadac, Garem1, Bicdl2, Yeats4, Obi1, Trim7, Polr1g, Atp6v0c, Ppp1r13l, A630076J17Rik,
Ldlr, Leprot, Utp20, Mup3, Acot2, Acot1, Tmtc3, Cep290, Tedc2, Slpi, Umad1, Rpa3, Tjp2, Fabp3, 1600014C10Rik, Wdr19, Rbm12, Cpne1, Runx1, 2200002D01Rik, Kmt5a, Zfp1006, Akap7, Upb1, Ogfr,
Gale, Thnsl1, Enkur, Sbf2, Tmem135, Zfp418, Phf2, Eif3c, Cks1b, Fhip2a, Ect2, Pde4c, Nup107, Cers2, Yap1, Fubp1, Cfb, Cdk20, Ctf1, Txndc16, Gpr137c, Id4, Rab3gap2, Spint2, Ptpn11,
Zfand6, Sec24c, Eml1, Smim3, Map3k14, Prps1, Bcar3, Gaa, Ngef, Neu2, Tlcd5, Rassf1, Mrpl34, Ppfibp2, Tnrc6a, C1ra, Gbf1, Lgmn, Gtpbp2, Calm3, Tmie, Als2cl, Mme, Meak7, Aph1c,
Mvb12a, Traf7, Armc8, Rock2, Slirp, Nrp, Alkbh1, Trip4, Iqsec2, Ube2d3, Gatad2a, Cyp4f14, Tubb2a, H2ac19, H2ac18, Chpf2, Cblc, Wwox, Anxa6, Spry1, Tmem223, Cln8, Dnaaf10, Slc30a6, Pno1,
Minpp1, Dppa3, Plcl1, Rbfox2, Zfp142, Bcs1l, Lrp6, Top2b, Trim45, Acox2, Zmynd12, Ppcs, Ing3, Mmut, Cenpq, AW549877, Ptprj, Wtap, Pip4p1, Prmt5, Snrnp200, Mfsd12, 1810024B03Rik, Zfp869, Psat1,
Adnp2, Cdk19, Mapkapk5, Cnot12, Pik3ca, Echdc1, Akr1b1, Dctpp1, Sp2, Csnk1g1, Pdap1, Bud31, Zfp72, Smpd3, Rab24, Prelid1, D030056L22Rik, Opn3, Mims2, Zbtb39, Spag9, Dars2, Ywhag, Gpx1, Ttyh3,
Adamtsl4, Sptbn1, Ccdc9, Mrpl11, Laptm4a, Tnfaip8l1, Nup85, Pccb, Gm826, Mat2b, Mcu, Cdpf1, Stag1, Dmxl1, Sgms1, Pigm, Ino80c, Nfkb2, Abhd8, Acnat2, Spcs3, Opa1, Snx16, Pcdhgc3, Smarcal1,
Skap2, Abcb7, Got1, Usp5, Setd7, Actn4, Poli, Tatdn3, Nsl1, Zfp696, Pigc, 4930558K02Rik, Crebl2, Rab6a, Gas2l3, Zscan26, G2e3, Zhx1, Pdzd8, Naga, Mlst8, Fga, Harbi1, Carm1, Atg13
